# DOCK5

Organism: Homo sapiens
Source: Enrichr library BioPlex 2017
Set type: proteins that physically interact with the named protein or belong to its complex
Resource: http://bioplex.hms.harvard.edu/

Genes (48):
AHI1, ANKRD54, ATG2B, ATP1A2, BCAS3, BLTP2, BRIP1, C5orf34, DDX11, DPYSL4, ELMO1, ELMO2, ELMO3, GPN2, GRB2, HDAC6, HSPA8, KIAA0232, KIF1A, LRCH2, MADD, MICU1, MKS1, MOCOS, MTR,
MYCBP2, NOL11, PIK3CB, PJA1, PLEKHG4, PRKD2, RAB3GAP1, RNASEL, SMG8, SPSB3, STIL, SZT2, TGOLN2, TRIM65, TTC28, TUBA4A, TUBB1, TUBB3, USP19, VPS13B, WDR19, WDR59, ZHX2
